Organism: Homo sapiens
Source: miEAA, miRPathDB Reactome mature

microRNAs (16):
hsa-miR-130a-3p, hsa-miR-130b-3p, hsa-miR-200b-3p, hsa-miR-200c-3p, hsa-miR-301a-3p, hsa-miR-301b-3p, hsa-miR-3666, hsa-miR-429, hsa-miR-4295, hsa-miR-454-3p, hsa-miR-4724-5p, hsa-miR-488-3p, hsa-miR-651-3p, hsa-miR-653-5p, hsa-miR-6716-5p, hsa-miR-6730-5p

microRNA set: Regulation of innate immune responses to cytosolic DNA
